# ovarian sheath cell

Organism: Drosophila melanogaster
Source: FlyBase phenotype annotations (phenotypic class, or the anatomical structure affected)

Cell that is part of the ovarian sheath. All ovarian sheath cells are found in the median layer of the sheath and they include muscle cells and tracheal cells (Cummings, 1973).

Genes whose perturbation gives this phenotype (1):
- Stat92E (Signal-transducer and activator of transcription protein at 92E): Stat92E<j6C8> (cell non-autonomous, somatic clone) PMID:16198292

Identifier: FBbt:00005406
Parent terms: is a female-specific anatomical entity; is a somatic cell; part of median layer of ovarian sheath
